# HOXA5 (homeobox A5)

Organism: Homo sapiens
Source: ChEA3 tissue library, adipose
Content: genes co-expressed with the factor in samples of this tissue

Co-expressed genes (300):
MEIS1, CHIC2, RAP2C, ACVR2A, OSBPL6, BMPR1AP1, SKIDA1, PAX5, CPEB1, KICS2, GCNT4, EEF1A1P14, ADH6, ZNF570, FBXO33, LRRC4C, IL5RA, SLC17A8, AMER3, NPAS3, OCLN, RP11-503N18.5, CACNG2, EPPK1, AC073055.2,
CYP1A2, TBX5, CTSLP2, RP5-994D16.11, SYT14, CAMK2B, CTD-2369P2.10, FAM110B, KPNB1, PCDHA5, TRIM41, PRLHR, NT5DC3, EYA1, RP11-617J18.1, ONECUT2, RUNX3, ZNF100, FBXL17, PPARA, PLCE1, LIPH, ANKS1B, LDB3, ASB15,
TOX4, KBTBD7, PAX1, RP11-480O10.2, RALYL, USP49, ZNF678, RP11-350G24.2, FANK1, SLC41A2, KAT7, RP11-229P13.2, HEPACAM, RND2, CELF4, FAM76A, AMMECR1, MOGAT3, PITX1, RP11-334E6.2, DNMT3A, CCNI2, PIAS2, ZNF527, AC000367.1,
PPP3CA, GINS4, ZNF836, RP11-473P24.2, KIAA1210, FAM234B, ERCC4, RP11-93O17.2, RPS2P45, HNF1B, ZNF284, ZDHHC2, GABBR2, KCNJ2, SLC3A1, CNKSR2, TFAP2C, HMGN1P14, PCNX2, SRSF6, PRRG3, MED12L, H4C15, SCYL3, AL513523.1,
AL513523.2, RIPPLY3, ST7L, CEP41, RAD52, LRRC69, TMPRSS3, WDR43, RP11-628J14.1, SRCIN1, MYO9A, NRXN3, HINFP, SLC38A11, FMR1, RPS3AP46, SPATA17, GJD2, ADRB1, CDH7, ARID3A, HACE1, DLX6, ZNF578, LLNLF-187D8.1,
EGLN3, MARVELD3, TIAL1, NINL, APOBEC3D, UBTFL9, GRM3, SHOX, CADM1, PLEKHA3, NCALD, PXMP4, RTEL1P1, PAK3, SAMD12, NMD3, ANK3, RAD51C, GPR22, SPOP, CARMIL1, SYT5, GPR35, AIPL1, RP4-569D19.5,
ZNF66, SNX27, PCDHB9, SPATA4, ZNF268, MEMO1, CENPQ, GAD2, SLC35E2A, WDR36, PAN3, ZNF90, PDZD7, MPZL3, CCDC144CP, XKR6, AHDC1, KXD1, PCDHB1, COA6, FOXP2, METTL9, OTUD7B, STRIP2, PDGFA,
NUDT6, SLITRK5, SLC35F1, TBR1, MRPS23, NPFFR1, COMMD4, BROX, CNR2, ATP1B1, RP11-43P5.1, WDR31, BMPR1B, SIM2, GPR85, AC091493.1, MS4A10, CA13, SENP2, ABHD18, PRRT2, KAT8, CNGB1, PTS, FGF18,
KLHL7, PIGX, RAB12, ZNF70, TLR10, METTL2A, CYP4F3, TMEM144, PHIP, SUZ12P1, IFT88, U2AF1L4, DSTYK, TNFSF13B, YWHAQP5, BCDIN3D, SLC15A1, RSRC1, TEX21P, CTD-2062F14.2, HAUS5, CDC42SE1, GAREM1, GNAZ, STX1B,
MYOG, SLC30A7, SDC3, B3GAT2, SENP5, CD47, ACSL6, ARL4A, MIMS1, FBXO21, ANO5, PTGIR, RAB21, CREG2, GDPGP1, BTBD7P1, SOX4, SHISA2, UBE2W, RPGRIP1, TBC1D7, ZNF280B, AFMID, INTS6, PGBD4,
CELF5, RBM41, CPNE5, CHST5, SLX4IP, GPATCH2, RBBP5, ZNF652, FAM110D, MMS22L, ZNG1E, CES3, HAUS3, RICTOR, SLC14A1, ALG14, STAG2, GBP1P1, PTCH1, HSPA1B, DCLRE1C, KSR2, ELAVL3, KCNJ3, CDC42,
ZBTB20, TRIM72, ZNF414, GRIN2A, DDX52, KCNMB4, CFAP157, PRPF39, ZNF286B, PCSK6, TNFRSF13C, RIC3, ZNF546, MMACHC, RFC3, DR1, MIR1915HG, CYCSP35, ZSWIM1, PPM1N, PIGR, SYT12, SHROOM1, PARD6B, ADNP
